# gga-miR-1784b-5p

Organism: Gallus gallus
Source: miRDB v6.0
Method: targets predicted by MirTarget, scored from 50 to 100; a score above 80 is most likely real

Predicted targets, score 80 to 90 (110):
ACOT9, ACPP, ADAM22, ADAT1, ADCY1, ADGRL3, ANTXR1, AP2A2, ARHGAP1, ASAP1, BCL2L13, BCL7A, BEGAIN, BTBD9, C11orf58, C2orf49, C2orf50, CA8, CACNG5, CALCOCO2, CALN1, CCDC6, CCL31, CCNG2, CD151,
CEP41, CHGA, CLTB, CRB2, CSNK2A2, DCLK1, DMRT2, DUSP7, EDN3, EEA1, ELAVL4, FADD, FADS1, FAM149B1, FAM168B, FIGN, FKBP10, FLT4, FZD7, GALC, GATC, GLTSCR1L, GPC5, GPR141, GUCY1A2,
HSD17B11, IDS, JARID2, KATNBL1, KCNK13, KCNQ2, KDM1B, L3MBTL2, LARGE1, LOC422895, LOC428335, LONRF3, LOXL2, LPP, LTV1, MAPKAPK2, MCF2L, MFSD1, MTF1, NCAPH, NEXMIF, NFAT5, NFILZ, NMNAT1, NOC3L,
NOPCHAP1, NR2C2, NSUN3, NTRK2, NUDT1, OTX2, PCSK5, PKD1, PLEKHD1, PODXL, POLR2D, PRKRIP1, PRR5, PTN, RAB30, RBM12, RIPK1, SDF2, SELENOO, SERTAD2, SH3D19, SIK2, SLC22A23, SPAG9, STEAP2,
TMEM208, TROVE2, UBE2N, UGDH, VEZT, WASL, WDTC1, ZFP2, ZFYVE26, ZNRF2

Predicted targets, score 90 to 100 (31):
- AP3B1 (adaptor related protein complex 3 beta 1 subunit)
- ARID2 (AT-rich interaction domain 2)
- BCR (BCR activator of RhoGEF and GTPase)
- CLCN1 (chloride voltage-gated channel 1)
- CRLF2 (cytokine receptor-like factor 2)
- DUT (deoxyuridine triphosphatase)
- ERO1B (endoplasmic reticulum oxidoreductase 1 beta)
- GAS2 (growth arrest specific 2)
- HSPA9 (heat shock protein family A (Hsp70) member 9)
- KCNA6 (potassium voltage-gated channel subfamily A member 6)
- KIF3B (kinesin family member 3B)
- LARP6L (La ribonucleoprotein domain family member 6)
- LOC101748065 (myosin-5-like)
- LOC426615 (mesoderm induction early response protein 3-like)
- LOC769755 (magnesium transporter NIPA2-like)
- LYPD1 (LY6/PLAUR domain containing 1)
- MECOM (MDS1 and EVI1 complex locus)
- MET (MET proto-oncogene, receptor tyrosine kinase)
- NR0B1 (nuclear receptor subfamily 0 group B member 1)
- NUP214 (nucleoporin 214)
- PLEKHM3 (pleckstrin homology domain containing M3)
- RNFT2 (ring finger protein, transmembrane 2)
- SET (SET nuclear proto-oncogene)
- SPATS2L (spermatogenesis associated serine rich 2 like)
- SPIRE1L (spire-type actin nucleation factor 1-like)
- STYK1 (serine/threonine/tyrosine kinase 1)
- TIRAP (TIR domain containing adaptor protein)
- TJAP1 (tight junction associated protein 1)
- UNC5D (unc-5 netrin receptor D)
- WNT11 (Wnt family member 11)
- ZNF346 (zinc finger protein 346)

Transcript models since retired from RefSeq, score 80 or more (90):
- XM_015295541
- XM_015286176
- XM_015284758
- XM_419890
- XM_015294872
- XM_015277849
- XM_015290867
- XM_425837
- XM_004947102
- XM_015287240
- XM_015277850
- XM_015297072
- XM_015274645
- XM_015287794
- XM_004934392
- XM_015295547
- XM_015287791
- XM_015295542
- XM_015289608
- XM_015296635
- XM_015287238
- XM_004947099
- XM_015287788
- XM_015302447
- XM_015287792
- XM_015293332
- XM_015291435
- XM_004937909
- XM_015277854
- XM_004937551
- XM_015297864
- XM_015295544
- XM_015295543
- XM_015277847
- XM_004943504
- XM_015287789
- XM_015290866
- XM_425495
- XM_015288859
- XM_004937554
- XM_015284244
- XM_015290542
- XM_015297292
- XM_015286178
- XM_015281968
- XM_015296636
- XM_015283778
- XM_015283846
- XM_004941591
- XM_015296639
- XM_015294293
- XM_423284
- XM_015296380
- XM_015277845
- XM_015281322
- XM_015281190
- XM_015287800
- XM_015291439
- XM_004947100
- XM_015278680
- XM_015297983
- XM_015296637
- XM_015286177
- XM_015280834
- XM_015275819
- XM_015295548
- XM_015286993
- XM_015294037
- XM_015289414
- XM_015286157
- XM_015277853
- XM_015277319
- XM_015287000
- XM_004949251
- XM_015291440
- XM_015280079
- XM_015296394
- XM_015280082
- XM_015291436
- XM_015277844
- XM_015277842
- XM_015277846
- XM_015295540
- XM_015277848
- XM_015291041
- XM_015299376
- XM_015302242
- XM_015276666
- XM_015298713
- XM_015291438
